Disease: developmental and epileptic encephalopathy 13
Species: Rattus norvegicus
Database: Rat Genome Database disease ontology annotations
Description: A developmental and epileptic encephalopathy characterized by onset of intractable seizures in the first year of life with impaired development or developmental regression after seizure onset that has material basis in heterozygous mutation in the SCN8A gene on chromosome 12q13.
Identifier: DOID:0080445
Synonyms: DEE13; early infantile epileptic encephalopathy 13; EIEE13
Parent terms: is a early infantile epileptic encephalopathy; is a autosomal dominant disease; is a developmental and epileptic encephalopathy
Evidence codes: ISO sequence orthology; ISS sequence or structural similarity

Genes annotated directly (2):
- Sash1 (SAM and SH3 domain containing 1): ISO from ClinVar PMID:25741868
- Scn8a (sodium voltage-gated channel alpha subunit 8): ISO from OMIM; ISO from ClinVar PMID:12374766; ISS from MouseDO
